inositol trisphosphate metabolic process
Arabidopsis thaliana, Gene Ontology annotations

The chemical reactions and pathways involving myo-inositol phosphate, 1,2,3,4,5,6-cyclohexanehexol, with three phosphate groups attached.

Identifier: GO:0032957
Synonyms: inositol trisphosphate metabolism; IP3 metabolic process; IP3 metabolism
Parent terms: is a inositol phosphate metabolic process
Aspect: biological process
Evidence codes: IDA direct assay; IEA electronic annotation; IMP mutant phenotype

Genes annotated directly (7):
- AT4G08170 (Inositol 1,3,4-trisphosphate 5/6-kinase family protein): involved in, IEA
- AT4G33770 (Inositol 1,3,4-trisphosphate 5/6-kinase family protein): involved in, IEA
- CVP2 (DNAse I-like superfamily protein): acts upstream of or within, IMP PMID:15100402
- IP5PI (inositol polyphosphate 5-phosphatase I): acts upstream of or within, IDA PMID:11402208
- IP5PII (myo-inositol polyphosphate 5-phosphatase 2): involved in, IMP PMID:11340187
- ITPK1 (Inositol 1,3,4-trisphosphate 5/6-kinase family protein): involved in, IDA PMID:9126335; IEA
- ITPK4 (inositol 1,3,4-trisphosphate 5/6-kinase 4): involved in, IEA
